Signature: Breast_Kote-Jarai06_200genes_BCRA1vBRCA2
Species: Homo sapiens
Database: GeneSigDB
Description: Table 2C (Top 200 genes which discriminate between BRCA1 & BRCA2 genotypes: SVM)
Tissue: Breast
Study organism: Human
Platform: Custom cDNA Array
Source paper: PMID 16818684, Table2c1

Genes (148):
CDCA2, RHBDF1, KLHL9, ARPC2, MTHFR, SLC9A6, TENT2, SLC6A15, RHOH, CDIP1, IL13RA1, KAT8, SNRPB, CD320, AMPD3, KLHL27, CORO2A, EPC1, LRRN4, CTCFL, FOXA1, CDK1, CSTPP1, AHCYL2, TTC17,
SPIDR, ZMYM3, PPP1R3F, NDUFV2, SMARCA4, E2F3, UCHL5, ADNP, ELP1, SNAPC5, ZNF277, UBE2H, GMPR2, CREBZF, TMEM63A, ZNF337, STX16, CREB3L4, TTPAL, SYNE4, SEC22A, VPS72, ESCO1, SLC8A2, NDUFB9,
RNF138, NEIL3, CREB3L2, BAZ2B, CBL, ZNF85, CENPC, NEMP1, FSCN3, CYP3A7, BACH2, POLE4, ZNF638, ABCB8, URB1-DT, SH3BGRL, PGD, HGF, RBPMS, DNAJA3, SKAP1, OTULIN, ATP5F1E, SEC13, LGALS2,
PIM1, LUC7L2, MLLT10, CDKN1B, CHUK, DUSP14, SCN2B, ANKRD17, RHOBTB1, FBXO5, PPP1R15B, CFAP68, KHDC4, GSTZ1, ARHGEF1, MRPL19, RAD1, AMMECR1, NDUFS6, SUCLG2, PEG10, COX6C, BCAS3, TAMM41, CXCR4,
TAF11, CCL20, KYNU, UNKL, RIMS4, SMAP2, MTMR9, DCAF15, APOH, STAT5B, WDR1, PABPN1, FCHO1, SLCO4A1, SLC7A2, RASSF5, KRT80, SETD2, PATJ, MTARC1, TGFA, PTPN3, FXN, FYN, CLIP3,
MRPS31, LHFPL6, CREB1, ZNF253, PTPRN, SNAP47, ZDHHC16, PPT2, SLC25A5, IPO4, TPD52, SFXN2, WDR26, INPP4A, UBAC2, KDM2B, POLR1D, MARVELD2, SRSF11, GLCCI1, GNPAT, CYP4F11, MORF4L2
